Alpha cells, Brain
Mus musculus, singleCellBase

Papers: Genetic mapping of etiologic brain cell types for obesity
Tissue: Brain

Markers, PMID 32955435 (1):
- Gcg (glucagon)
